Organism: Homo sapiens
Source: Enrichr library Tissue Protein Expression from Human Proteome Map
Set type: proteins with high abundance in a cell line or tissue by mass spectrometry
Resource: http://www.humanproteomemap.org/index.php

Genes (301):
HELB, FAM47C, PLVAP, MAPK12, RFX3, PTS, ZNF771, SIRT1, ZHX1, ZNF462, PLA2R1, CYB561, MCM8, MUCL3, TXNIP, SFMBT2, SOWAHB, ZNF324B, SLC14A2, LOC730268, TCAP, UPRT, CSF3, INPP5F, GORASP1,
LATS1, KLHL11, UROS, RDH10, ERI1, MGAT4A, CAMTA2, RPUSD3, NEURL4, TCF7L2, ZNF706, TTPA, ZER1, ALPK1, TRIM13, KRTCAP3, VCF2, LMF1, HPCAL4, KEL, WDTC1, ZDHHC2, ANKRD11, ZNF473, PHF12,
TET1, TAB3, ZDHHC6, TRUB2, SGSM1, LOC100289196, COX11, NKIRAS2, SESN1, JMJD6, NAPSA, TEX44, FIGLA, CCR7, ATG4A, LGALS7, MYO3A, ANKRD26, CMTM1, RCAN3, ZCCHC9, DISC1, AR, GAS6, CDCP1,
OSGEPL1, MKLN1, TACR1, ZBTB2, ITGAE, TXNDC15, DOP1A, ZFHX2, AK7, CALB2, ZC3H8, IL7, MGME1, GATA3, IFI44L, FBXW2, HYDIN, EMC10, EXD2, SEC14L2, PUS7L, GBP6, CDT1, FLACC1, KASH5,
TTF1, PNCK, ZBTB7B, PIAS4, TMEM102, DMAC2, SHQ1, LGALS7B, EZH1, IL12RB2, PCDHGA11, MTNAP1, PRKAG3, GDPD1, PRMT2, DTNB, SLC38A1, ZSCAN18, FBXO4, STMP1, PFKFB1, HSPA12B, LEFTY1, IFT88, ANKRD36C,
SSBP4, PCDHGA3, TYW1, PRSS16, TECTA, ZSWIM9, PRIM2, CCNDBP1, TMEM126B, TRPM7, PCDHGA12, MAML1, LRRC8A, HDAC8, C8orf58, CIITA, CARD10, NR2C1, LIX1L, KLHL17, EEIG2, EFR3B, SUPT7L, TRNAU1AP, STK17A,
GTPBP10, MTMR11, PYCR2, RIOK2, SLC6A17, FASTKD2, PASK, ZNF281, MRPL42, PYCR1, BHLHE22, BEND7, DIAPH3, GRM2, KIRREL3, TMEM254, FOXO4, BAZ2B, PTPN14, AKT1S1, TBPL2, SPATA20, MYBPC3, BOLA3, CTDNEP1,
EYA3, UQCC4, NXT1, MXD4, LRIG1, CCDC51, P3H3, PWWP2A, PCDH20, ADGRA3, TTI2, SLIT3, CEP97, EPHA1, ZNHIT2, CH25H, SMURF2, PYROXD1, NSUN6, FBXW11, LONP2, PCMTD1, RP9, NACA2, USP12,
CTU1, PKP4, PHAF1, ICMT, GLYCTK, CCDC146, MSTO1, LAMA1, METTL17, FBRS, BAP1, OXLD1, PTCH1, ZNF263, PKD2L1, CREB5, SLC25A51, AFF3, BCOR, RNF32, SIPA1L2, DHTKD1, PUS10, RIOK1, CHPF2,
CAMKK1, SORBS2, TMEM201, ETAA1, PIKFYVE, MC4R, MSI1, ARHGEF10, YIPF3, ZC3H12C, ETNK1, NKAPL, TCF7L1, POLI, KIF9, BTBD2, QPCTL, OTUD7B, GSTCD, GSTA2, ITPKA, C2orf76, MAP3K1, EPC2, SLC30A3,
HPS4, TRMT11, S100A14, MAP7D2, BOLA1, LTA, PKDCC, EPSTI1, IFIT1B, MSL2, ZNF567, SLCO3A1, RREB1, JAKMIP3, ATXN1L, RIN1, TSEN2, RNF34, FAM167A, EVA1C, PAK6, TBP, VPS13B, TPRG1L, NOSTRIN,
PCDHGA7, TYW1B, PCMTD2, ANKRD35, PRR14L, GPR107, D2HGDH, FRMD4A, TMEM230, ASXL2, DEAF1, SREBF1, FBXO45, TESPA1, TMCO4, OR2K2, MUM1, THNSL2, PURG, ALKBH7, NYNRIN, LPIN2, HTRA3, SLC35A2, DGKI,
TXLNB

Set: cd8 cells
